Organism: Homo sapiens
Source: Enrichr library Azimuth Cell Types 2021
Set type: marker genes of a cell type
Resource: https://azimuth.hubmapconsortium.org/

Genes (10):
XCL2, SPTSSB, TRDC, KLRF1, XCL1, KLRC1, GZMK, SELL, TCF7, IL2RB

Set: CD56-dim Natural Killer 4 CL0000939
